Organism: Escherichia coli K-12
Source: Gene Ontology annotations
Aspect: biological process
Evidence codes: IBA biological aspect of ancestor; IDA direct assay; IEA electronic annotation; IMP mutant phenotype

Genes annotated directly (6):
- pyrL (pyrBI operon leader peptide): acts upstream of or within, IMP PMID:2991885
- pyrE (orotate phosphoribosyltransferase): acts upstream of or within, IMP PMID:8501045 | involved in, IEA; IBA
- pyrG (CTP synthetase): involved in, IEA
- pyrH (UMP kinase): acts upstream of or within, IDA PMID:7711027 | involved in, IEA
- pyrI (aspartate carbamoyltransferase, PyrI subunit): involved in, IEA
- pyrC (dihydroorotase): involved in, IBA

Further genes annotated to more specific terms (17):
yghT dut udp thyA tmk upp dcd tdk carB pyrD yghR ndk pyrB pyrF carA yfbR udk

GO term: pyrimidine nucleotide biosynthetic process
The chemical reactions and pathways resulting in the formation of a pyrimidine nucleotide, a compound consisting of nucleoside (a pyrimidine base linked to a deoxyribose or ribose sugar) esterified with a phosphate group at either the 3' or 5'-hydroxyl group of the sugar.
Identifier: GO:0006221
Synonyms: pyrimidine nucleotide anabolism; pyrimidine nucleotide biosynthesis; pyrimidine nucleotide formation; pyrimidine nucleotide synthesis
Parent terms: is a pyrimidine nucleotide metabolic process; is a nucleotide biosynthetic process; is a pyrimidine-containing compound biosynthetic process
Child terms with annotated genes: pyrimidine ribonucleotide biosynthetic process (13); pyrimidine deoxyribonucleotide biosynthetic process (8); pyrimidine nucleotide salvage (5)
